Organism: Schizosaccharomyces pombe
Source: Gene Ontology annotations
Aspect: biological process
Evidence codes: IBA biological aspect of ancestor; IEA electronic annotation

Genes annotated directly (2):
- ceo2 (inorganic diphosphatase): involved in, IEA; IBA
- ipp1 (inorganic pyrophosphatase): involved in, IEA; IBA

Further genes annotated to more specific terms (14):
- dsk1 (SR protein-specific kinase Dsk1)
- fig4 (inositol polyphosphate phosphatase)
- gal1 (galactokinase Gal1)
- gsk3 (serine/threonine protein kinase Gsk3)
- inp53 (inositol polyphosphate phosphatase)
- rbk1 (ribokinase)
- sac11 (inositol polyphosphate phosphatase)
- sac12 (inositol polyphosphate phosphatase)
- sgp1 (sphingosine-1-phosphate phosphatase)
- SPOM_SPBC409.18 (phosphatidic acid phosphatase)
- syj1 (inositol-1,4,5-trisphosphate 5-phosphatase 1)
- syj2 (inositol-1,4,5-trisphosphate 5-phosphatase 2)
- tol1 (3'(2'),5'-bisphosphate nucleotidase/inositol-1,4-bisphosphate 1-phosphatase)
- ymr1 (myotubularin family phosphatidylinositol-3-phosphatase)

GO term: phosphate-containing compound metabolic process
The chemical reactions and pathways involving the phosphate group, the anion or salt of any phosphoric acid.
Identifier: GO:0006796
Synonyms: phosphate metabolism
Parent terms: is a metabolic process
Child terms with annotated genes: phosphorylation (4); dephosphorylation (10)
